GO term: Wnt-protein binding
Species: Caenorhabditis elegans
Database: Gene Ontology annotations
Description: Binding to a Wnt-protein, a secreted growth factor involved in signaling.
Identifier: GO:0017147
Parent terms: is a protein binding
Aspect: molecular function
Evidence codes: IBA biological aspect of ancestor; IEA electronic annotation; IPI physical interaction; ISS sequence or structural similarity

Genes annotated directly (3):
- cam-1 (Tyrosine-protein kinase receptor cam-1): enables, IPI with cwn-1 PMID:17942487; IPI with egl-20 PMID:17942487; IPI with mom-2 PMID:17942487; IBA
- mig-14 (Protein wntless homolog): enables, IEA; IBA; ISS PMID:16678095
- mom-1 (Protein-serine O-palmitoleoyltransferase porcupine): enables, IBA; ISS PMID:9288750

Genes annotated directly: enables, IBA (4):
cfz-2, mig-1, mom-5, sfrp-1
